microRNA set: RP11-152P23.2
Species: Homo sapiens
Database: miEAA, NPInter mature

microRNAs (1):
hsa-miR-106a-3p
